Organism: Homo sapiens
Source: Harmonizome dataset HPO Gene-Disease Associations
Set type: phenotype
Association: gene-phenotype associations by mapping disease genes to disease phenotypes
Measurement: association by data aggregation

Genes (273):
EFTUD2, BRAF, LRPPRC, SETBP1, ZNF423, SHOC2, PEX5, RPGRIP1L, RAB3GAP2, PRPF8, DLL3, ATIC, DNMT3B, RARB, NEK2, RPE65, PEX11B, CNTN4, ARID1B, GNPTAB, KPTN, SKIC3, TCTN1, SAG, CAMTA1,
MAP2K2, PRPH2, COL11A1, FAM161A, TCTN2, KIF11, RAB3GAP1, PTEN, CRX, FSCN2, CA4, TMEM216, SLC17A5, PAFAH1B1, RAB18, CNGA1, GNPAT, IFT122, MESP2, CEP41, ECEL1, ABCA4, PEX1, RNF135, MAP2K1,
ARL6, CSPP1, PTH1R, ADSL, RAD21, PIGV, KIF22, HIC1, ZBTB24, CLCF1, NRL, RP2, TULP1, SNRNP200, PEX3, DHCR7, INPPL1, SMC1A, SLC7A14, TUB, TOPORS, DHCR24, RLBP1, TMEM67, INS,
GBA1, PORCN, CD96, PDE6G, IDH3B, MERTK, MID1, FIG4, RMRP, PEX10, PRPF6, TFAP2A, USH2A, MEGF8, GPC6, PEX2, NRAS, CDKL5, SEMA4A, SMC3, AMMECR1, FH, EXT1, PRPF4, WNT5A,
ROR2, DIS3L2, PGAP3, ANTXR1, MYCN, CEP290, ARL13B, FAM111A, BUB1B, PTPRF, INPP5E, TBC1D20, PDE6A, KLHL7, CUL7, GUCA1B, TMEM138, BEST1, GNS, SHH, TTC8, RBM8A, AHI1, SPATA7, PEX16,
CERKL, ADAMTS18, PEX14, TCTN3, FGFR3, EYS, FGFR1, PCARE, CHN1, RP1, KRAS, CRLF1, RBP3, AGL, EXT2, KCNJ11, NOTCH2, LFNG, YWHAE, MEF2C, IFT43, IDUA, FAM20C, IMPG2, KCNE5,
ABCC9, FBN1, EHMT1, PDE6D, ADAMTSL2, TMEM237, PEX6, DOCK7, PEX19, OBSL1, CDHR1, RPGR, KCTD1, HES7, GCK, NIPBL, PDHA1, ZNF513, TCF4, FGD1, BCOR, KDM6A, GPC4, TMEM231, COL2A1,
RHO, SC5D, PIGO, FLNB, MPLKIP, SEC23A, LRAT, XYLT1, TUBGCP6, EYA1, POU1F1, PEX26, CASK, ALX4, B9D1, TFAP2B, GPC3, MPST, CHL1, KCNJ8, NFIX, HDAC4, HOXB1, PAX1, KIF7,
B3GLCT, RDH12, CCDC8, IMPDH1, FLII, CRB1, KIZ, CANT1, RPS6KA3, RP9, PRPF31, OCLN, COL11A2, TBX6, CLRN1, RBM10, DHDDS, NPHP1, PIGA, PLOD3, CPLANE1, PDE4D, SATB2, ACTG2, FTO,
TBC1D24, TRIP11, CFAP418, PRKAR1A, HDAC8, ABCC8, PRPF3, GLI3, LRP2, ATP6V0A2, UBE3B, MAK, SKI, FGF3, PIEZO2, PDE6B, GJA1, SMARCA2, NR2E3, IRX5, WDR19, NSD1, SLC26A2, SUMF1, WDR35,
AGA, OFD1, PAK3, ZSWIM6, ALX3, ROM1, MKS1, ATRX, AKT1, CNGB1, HRAS, PEX13, RAI1, CC2D2A, FGFR2, ANKRD11, PEX12, PRCD, RGR, ARL2BP, PROM1, CRBN, ACSL4

Gene set: anteverted nares
Anteriorly-facing nostrils viewed with the head in the Frankfurt horizontal and the eyes of the observer level with the eyes of the subject. This gives the appearance of an upturned nose (upturned nasal tip). (Human Phenotype Ontology, HP_0000463)
Link: http://compbio.charite.de/hpoweb/showterm?id=HP:0000463
